hsa-miR-3121-3p
Homo sapiens, Harmonizome dataset TargetScan Predicted Conserved microRNA Targets

Link: http://www.targetscan.org/cgi-bin/targetscan/vert_70/targetscan.cgi?mirg=hsa-miR-3121-3p
Set type: microRNA
Association: target gene-microRNA associations predicted using conserved miRNA seed sequences
Measurement: association by computational motif search

Genes (1118):
ADCY5, NCOA3, ANKRD52, CEMIP, UTP14A, DVL2, PTF1A, RAP1GAP, EDNRB, FRS3, IFNG, CD109, ELMOD2, BOLA3, TTC9, ZFYVE28, GABRA4, CDKN2D, FAM131A, SUZ12, JUNB, ABCC9, IFNA1, ZSWIM4, SIN3B,
IL2, CCK, CNTRL, COX8A, CEP85L, A4GNT, PHOX2B, RAB27A, SSX2IP, NID2, MUC4, P2RY13, SHOC2, RARA, ASAP2, FZD2, PAQR5, PPFIBP1, TWIST1, KHDRBS2, USP54, SCAF4, PIBF1, TPST2, ADM,
COQ10B, PXDC1, SEC63, ZNF146, CBX7, ZFPM2, CITED2, FEZF2, ETS1, TMX3, OSTF1, CLPTM1L, IL31, TMEM87B, KAT2B, GRM1, DHX30, BDNF, ISY1-RAB43, TTLL5, FAM241B, SLMAP, TXLNB, RAB43, CACNA1G,
TAF8, FURIN, MTMR11, CSF3, PCMTD1, SYP, GPC3, MSR1, RAB5A, DHX15, LDLR, RECK, TMEM259, REV1, HS3ST3B1, NDUFAF7, EN2, FOXJ3, JKAMP, SMURF1, CXCL2, KCNMB2, SLC30A8, SLC30A5, ZDHHC9,
RPTOR, DYRK1B, TIMM17A, SAP18, MSX1, F3, NHLH1, CCNL1, SLC17A6, LYN, NEDD9, CKAP2, SYNE3, TUBB, UNC79, PAPSS2, TNFSF4, DENND6A, CNOT6L, LARP4, INSIG1, CCNE2, C12orf75, RYBP, ATXN7L1,
NUAK1, SULT4A1, TRHDE, JAZF1, PELI1, TPRA1, ITGA7, DLGAP2, IL24, ELAC2, FECH, ST6GAL2, SIPA1L3, UNC119B, XPR1, CASK, KANSL1, TMEM39A, NEUROG2, GABPA, KATNIP, SLC39A1, TNK2, NCSTN, MBD1,
GSE1, SYNPR, GSG1L, NUP188, IP6K3, LRRC4, ZNF592, IL10, RARG, FAM8A1, MPZL1, B4GALT3, SH3GL2, CYBRD1, RAPH1, PGBD5, DENND5A, HIF1A, TMTC1, MIMS2, HMCN1, TVP23C, PRRT3, HOXC13, RAB27B,
INTS10, MAPK9, AHCTF1, RB1, HDAC1, TRAPPC11, SMAD2, MR1, DNAJB12, EFHC2, DHPS, SPTSSA, TMC8, TNKS, MITF, PPARG, PAK4, MEX3B, RNMT, ABHD13, PGRMC1, VSTM4, CSRNP2, CDH11, ACO1,
CEBPG, TBPL1, TCF21, AGRN, RAB3IL1, GABPB1, ALDH1A2, SDC2, MAP2K4, SLC2A13, CEP152, EPC2, RGS7BP, IL22RA2, ATP11B, ELF2, IL15RA, DEPDC1, DPP10, DESI1, THBS1, ASB5, SATB2, SLC7A1, HERC3,
APPL2, ONECUT2, MAP3K21, ANGPTL7, KIF1A, CCNYL1, STK35, TMC6, GARIN1B, TMEM123, GFPT2, SPRY4, CCNJL, ARID3A, CAMK1, ARHGAP17, DNAL1, HOXA10, ZBTB7B, PCID2, FLRT2, CEBPB, EBF2, SLC7A8, ATL1,
TESK2, NCKAP5, HYOU1, IL17A, ZFP36, DHTKD1, OSBPL10, GAD2, CDKN1C, UBE2K, SLC30A1, ENPP3, ELF5, DNMT3B, ARL5B, CLIP4, TVP23B, TOP1, GTF2I, MTPN, ZDHHC21, PTGIS, LIMK1, C2CD2L, LUZP6,
CTDP1, VAMP7, YWHAZ, TRIL, UBP1, DDIT4L, RCOR1, CEP104, CPED1, HSPA5, YPEL4, SETBP1, PDE2A, ITGBL1, WDFY1, MAEA, ZNF646, COL2A1, CLCN4, BMP6, WRNIP1, THAP11, PDE6D, KLF14, SLC35D1,
TCF20, PTK2B, POMGNT1, MAP1A, MORN4, GEM, NAALADL2, BRAP, MAGED2, ATXN1, PPARGC1B, CELF1, PTPRF, ZNF777, RANBP6, CAPRIN1, ACTL6A, ADD3, PCNT, CLMN, EPHA4, CDKN2AIP, UBE2D1, LRATD2, QSER1,
CACNA2D2, SUCO, RBP4, NXT1, ARHGAP32, MED21, RCOR3, BAZ2B, TOX2, BTG3, ARL1, TUT4, NEDD1, COCH, POU3F1, JPH4, NAT10, KCTD9, IRX3, SMURF2, SENP2, PDIA4, DACH1, NTRK2, RAB15,
LRP1B, NHLRC2, BRSK1, DMXL2, G3BP1, GPC4, WNT2B, TMEM167A, TRIM41, RAB2A, ACVR1B, TSPOAP1, GRHL1, NR3C1, LURAP1L, TCP11L1, PI4K2B, ESRP2, CCDC88C, TBC1D32, CPEB2, SYT1, WNT1, CAMTA2, TMCC2,
PDE5A, SAR1A, TRIB2, CHD6, LRCH4, TMEM248, PI15, PIK3CD, TBL1X, ID1, SH3BP4, BTBD7, SRSF10, ADNP2, TET1, HOXB6, MCMBP, SLC10A2, SLC37A4, GPD1L, BACH1, ATXN7, FNBP1, ZBTB18, MYH10,
NLK, PCDH11X, PCDH11Y, GYG2, PABIR1, EPHA3, ECE1, OLFML2B, NUMA1, RXRA, ZDHHC5, KALRN, MLLT3, PGF, STRN4, CYTH1, HOOK1, TSPAN18, POU3F2, ASCL1, ELMOD1, SLC43A1, LATS1, ELK1, PDE7B,
ACVR1C, CREBL2, SGK1, SF3A3, PRR12, SCUBE1, KIAA1217, TMBIM6, NFS1, TBC1D2B, CCNY, VASH2, BRPF3, MRC1, ANKRD34A, ZNF462, CUL4B, ZNF280C, PLEKHA6, BEND4, KCTD18, NKIRAS2, PDGFC, FERMT2, EGR1,
KLF4, KCNK3, AGO1, FZD5, COL4A4, SERTAD2, IFNLR1, SCYL1, MAB21L1, MAP3K13, LMTK2, ENC1, MYO9A, MBTPS2, PGAP1, OSBPL3, TIAM1, WTIP, EMSY, KCNAB1, NUP58, ALOX5, TMEM163, NRP2, BAHCC1,
EEA1, FZD8, ZNF217, BTF3L4, DAAM2, AGFG1, KMT2C, DUSP19, NAB1, PICALM, CARNMT1, HOXA7, EPHA10, GLTP, SKI, RFLNA, MOGS, SEMA7A, ZNF664-RFLNA, SIKE1, AKAP1, LGSN, FAM91A1, LRP4, TBCCD1,
PLEKHF2, JAK2, KIF21A, PHF21B, PPP1R37, EGLN1, TMEM87A, MSN, CABLES1, SNX9, SOX9, UCK2, CNOT2, RBM47, SEPTIN11, VGLL3, RNF126, ADRA1D, CTNNB1, ZNF660, PLCXD3, B4GALT6, PPM1B, SRGAP1, DENND11,
MYH9, SATB1, MAP3K10, BCL7B, MAP7D1, CELF2, MEGF9, ATP13A3, PRKCE, IL9, ADGRB1, MTM1, HS6ST3, PCDH19, TFAP2D, JCAD, DTD2, FGF18, SDK1, CACNB2, SP7, CYLD, PAX3, ELAVL2, TLE3,
ARMC8, NFIA, SPPL3, LMX1B, IL20, TMEFF2, AUTS2, IGFBP5, HSF2, NDFIP1, TNS2, JAM3, SLC25A23, PPP4R4, RNASEK, NT5DC3, MAK, RERE, GPR82, BTG2, SYNCRIP, INSM1, NRIP3, LIMCH1, TM9SF3,
ATXN1L, REEP4, MTHFD2L, PRDM1, ABCA1, ATP2A2, PCDH1, EML2, TXNDC9, SEMA3F, UBE2E3, CPEB4, DENND2B, SCRIB, DIAPH1, RBFOX1, FUT9, PUM2, LEMD2, SRP68, FBXW7, RBM18, OTUD1, PHF12, ZC3H12B,
FZD4, INTS6, ESRRA, ELF3, LRBA, ZNF280B, PPM1H, PMP22, F8, ASB7, PAM, FBN1, KIAA1210, KLHL7, GRIN1, TFAP2E, TMEM182, CDR2, PRPF40A, TASOR2, TCAF1, ELL, SLC25A11, LRP12, GRAMD4,
MAFB, FAM81A, PRDM16, RAB3A, CD93, GLS, SCRT2, IGF1R, PIP5K1A, UNC5C, USP9Y, PMAIP1, HS3ST5, NPR3, HSP90B1, MGMT, FOXD2, ERRFI1, ADGRB2, LENG1, ST3GAL5, GPCPD1, NOG, CLK3, NEUROD6,
P4HA1, SLC9A6, FMO3, ITCH, ATAD2, WDFY3, PFKFB3, NETO1, LIPG, LEPROTL1, EOGT, FCHSD2, CALB1, BAP1, DNAJC18, APOO, PDCD4, STARD9, KCNK13, ETF1, PPIP5K1, TRAF3, ATG4D, SEC24A, VAMP4,
PID1, FMNL2, NR3C2, CHLSN, KIFC3, MAPK6, SLC6A14, RIMS1, LGALSL, CCSER1, RAP2B, CDK6, ASIC1, PIP5K1B, PHIP, WBP2, KDM7A, AHDC1, NAV2, BPTF, CDK19, REPS2, TFEC, SRGAP2, CLDN18,
SLCO1A2, SIAH2, CGGBP1, STARD13, FAM117A, MRGBP, BMP7, TUB, TRIO, IL3, RUNX3, PIM2, TTC7A, KDM4B, AKNA, GAS2L1, ACTN4, SPTY2D1, FOXP2, MET, XYLT1, ACAN, EPS15, MIDN, PEX14,
CD40LG, ADAMTS4, SEMA3C, SHROOM3, GRID1, MOSPD1, ST6GALNAC3, TNFRSF11B, HOXB13, SIPA1L2, MECOM, NAP1L5, PIP4P1, ANKRD12, PTPRJ, ARHGAP5, ITGA3, CAMKK1, FBXO45, TMEM107, MBOAT2, AXIN2, TMEM184B, PCDH7, CXCL8,
SCAPER, FREM1, NEO1, PPP2R5B, DNAJC14, MXD1, KCNH8, PPP1R12C, NRG2, APPBP2, PLXNA4, TSHZ3, WASF3, C11orf58, TBX5, BCL11B, ADCY1, CSNK1G2, IMPACT, DDX5, CREB5, CYRIB, DCUN1D2, FOXD1, GAS2,
SRPK2, TP53I11, SORCS1, USF3, IGF2BP1, FGF2, P3H4, FLT3, ZSWIM5, ATP2B2, FBXO28, DUSP8, GPC6, TNF, LHX6, NOVA1, PLAG1, SCMH1, FOSL1, RB1CC1, ARTN, AMER1, KLHL2, SLC24A4, NR2F2,
URB1, NT5C2, KITLG, USP21, PWWP3B, HOXC5, USP45, IL1B, KCNK1, GABRE, PIP4K2B, KCNH2, G6PC1, EPS8L3, TBX21, MEX3A, CNTFR, ZNF750, ARHGAP42, APBB2, POLR3D, CTNND2, KDM6A, WLS, PRICKLE1,
ELAVL3, AFDN, GNAI2, LARGE2, LNPK, PDXP, RASGRP3, ABTB2, DTNA, CD274, MYT1, BCL11A, ALDOA, STIM2, NHS, NEDD4L, FGF7, SLC25A17, ARID4B, SLC9A4, FRS2, UBASH3B, BIRC6, PHLDB3, VGLL4,
ARID1B, LPCAT2, CALCOCO2, ZNF148, KLHL6, ZC4H2, LEMD3, TPM4, TGFB2, KDM6B, QKI, PKP2, SOX4, ZBTB11, ZIC5, NFATC3, TMEM178A, CACHD1, RBM24, SMAD3, FIGNL2, PKD2, NR4A2, SP2, SHISA2,
STK3, LRCH2, ATXN7L3, PARP8, PPP2R5D, PTPRS, ENDOD1, ICAM1, EN1, MON2, SOX6, MBNL1, CNIH3, PITPNB, LAMP2, DCAF15, TLCD4, ST3GAL4, SEZ6L, NR1D2, UTY, LRP2, STK38L, SECISBP2L, IER5L,
VAMP3, GJC1, VEGFA, CELF4, INPPL1, SIK3, KMT2D, ZC3H11A, CLIP3, CD44, CYTH3, IPO7, TSHZ2, JUND, NEXMIF, NEDD4, IGF2R, PPP3CA, CASR, SPAG9, MTX3, ARHGAP39, DOLPP1, PHF20, DLX3,
SLC23A2, EHF, RASGRF1, TSPEAR, PLXNA3, ENTREP1, PCGF3, TMEM151B, TMEM120B, COL1A1, UQCC1, CMIP, BTG1, GATAD1, SSPN, B3GALNT2, COLGALT2, SUPT6H, SLC1A3, LIF, SAMD4B, EEIG2, TRAK1, CAV2, MXD4,
SLC25A25, LMO7, SRFBP1, IFFO2, ATRX, CSPG4, RBM38, MEF2D, MAPRE3, MBNL2, NAV1, OPCML, ANTXR2, SPATA2, ARIH1, ARL15, TNRC6C, RNF123, SYNPO, POLR3G, SLC25A22, HIC2, RASSF8, ZFP36L2, SH3BGRL2,
SLC16A6, RWDD4, YPEL1, LDLRAD3, UBE2R2, FAM53A, SLC1A2, ZYG11B, LRP6, ISL1, FAM120C, RAB8B, TRIM33, SEMA6A, SLF2, KLHL12, SPRED2, SLC12A4, RORA, ANKRD44, LUC7L2, MIER3, TAOK1, PTPRQ, GAPVD1,
ORC5, TMEM255A, SC5D, NANP, LRATD1, ELL2, CDKN2B, RAB11A, MAPK1, RIC8B, UBE2G2, NEGR1, CMTM4, FOSB, SEC22C, LUZP1, ANKRD28, OVOL1, SYNPO2, TAFA5, ARHGEF26, LPGAT1, FGFR3, PTGR3, PIM3,
NUFIP2, DLG3, SPNS2, FGD4, TOX, PIP5K1C, ERLIN2, ATP2B3, SCUBE3, EPHA7, TGFA, ICA1L, GOPC, TBC1D13, SOST, HYCC2, MLEC, MEF2A, SLC16A14, PITPNM2, WIPF2, SPRY3, IGF1, PDE4D, ZFHX4,
EBF1, GRK3, NGFR, ST18, DGKB, NFIX, SLC6A17, EXPH5, CREBRF, ZC3H12C, STON1, DDHD1, WNT5A, ARID5B, PPARGC1A, ADO, KPNA4, PIK3C2A, PARD6B, FREM2, NKX3-1, LTBP2, USP31, NKD1, FBXL7,
MIDEAS, ANKH, TENM1, DIXDC1, GIGYF2, FBXO33, ZFX, PCARE, TMEM26, CFL2, MICAL3, BBX, SLC25A36, NFYA, KPNA6, AAK1, RUNX2, MYO6, DCP1A, GABRB3, CUX1, CNTN2, UBE2H, EPM2AIP1, LZTS1,
SAMD4A, EXD2, CHST11, DCP2, KIAA0408, DCUN1D5, NAA50, LIN54, SGCB, CCDC85C, SH3PXD2A, ALG10B, ZMYM2, WNK3, KDM5A, SCAI, ZEB2, PRRC2B
